SCRG1
Homo sapiens, miEAA, miRTarBase mature

microRNAs (52):
hsa-miR-1273h-5p, hsa-miR-1304-3p, hsa-miR-1306-5p, hsa-miR-1343-3p, hsa-miR-149-3p, hsa-miR-1827, hsa-miR-1910-3p, hsa-miR-2276-3p, hsa-miR-23a-5p, hsa-miR-23b-5p, hsa-miR-2467-3p, hsa-miR-30b-3p, hsa-miR-3174, hsa-miR-3192-5p, hsa-miR-335-5p, hsa-miR-34c-3p, hsa-miR-3612, hsa-miR-3614-5p, hsa-miR-3689a-3p, hsa-miR-3689b-3p, hsa-miR-3689c, hsa-miR-377-5p, hsa-miR-4257, hsa-miR-4524a-3p, hsa-miR-4524b-3p,
hsa-miR-455-3p, hsa-miR-4695-3p, hsa-miR-4728-5p, hsa-miR-490-3p, hsa-miR-550b-2-5p, hsa-miR-5702, hsa-miR-6086, hsa-miR-6499-3p, hsa-miR-650, hsa-miR-6500-3p, hsa-miR-6511a-5p, hsa-miR-6516-5p, hsa-miR-660-3p, hsa-miR-6736-3p, hsa-miR-6742-3p, hsa-miR-6779-5p, hsa-miR-6780a-5p, hsa-miR-6783-3p, hsa-miR-6785-5p, hsa-miR-6799-5p, hsa-miR-6852-5p, hsa-miR-6883-5p, hsa-miR-6890-3p, hsa-miR-7106-5p, hsa-miR-7851-3p,
hsa-miR-937-5p, hsa-miR-939-3p
